MYT1 (myelin transcription factor 1)
Homo sapiens, ChEA3 tissue library, all tissues

Content: genes co-expressed with the factor in samples of this tissue

Co-expressed genes (300):
KIF5C ATCAY MAP6 PHF21B MAP1B CELF3 INA ELAVL3 GPC2 TUBA1A APC2 NCAM1 SBK1 NACAD CELF5 BRSK2 MAP2 CRMP1 STMN2 CELSR3 TAGLN3 NFASC ELAVL4 TTC3 TCAF1
GDAP1L1 RUFY3 SYT11 NHLH1 ANKRD13B SLIT1 NMNAT2 PAK3 MAN1A2 DPYSL4 STMN4 KLC1 ATP6V1G2 GNG3 SCRT1 SEPTIN3 TUBB2B FXYD6 LHX5 SCRT2 CAMK2N2 INSM1 NKAIN4 CNTN2 PRR36
ATAT1 KALRN MEX3A DISP3 DCC FNDC5 UNCX CNIH2 NYAP1 MAPT LHX2 MAST1 NOVA1 SLC22A17 PCBP4 DPYSL5 CDKN1C SHISA7 SOX11 SRRM3 MAGED4B JPT1 BSN GNAZ DDAH2
KIF3A MLLT11 SRRM4 STMN3 THSD7A TMEM163 DPYSL3 ARHGAP33 GDI1 SAMD14 DCX SRGAP3 CTNNA2 ENO2 GNG4 TUBB3 RTN1 RIMS3 BEX1 GPM6A EVI5L DRAXIN GAP43 APLP1 RP3-403A15.5
KIF3C MEIS3 EBF3 TTC9B ISLR2 AGAP1 SEZ6L2 MATCAP1 MDGA1 PTPN5 CHRNB2 ZFTA FEZ1 NAV1 HCN3 CLIP3 FAM171A2 XKR7 ST8SIA2 FIMP1 NRXN1 NICOL1 RBFOX2 TUBB2A NHLH2
NSG1 ELAVL2 LINGO1 ZSCAN18 GNAS STXBP1 NDN GAL3ST4 CLASP2 L1CAM RALGPS1 NDRG4 APBB1 LSAMP DTX3 PRRT2 AUTS2 CASTOR3P JAKMIP2 GTF2IP1 NSG2 IGSF21 KIF1A MAB21L2 FBLL1
DCLK1 UCHL1 CACNA1B RP5-878I13.1 GDF1 SVBP KHDRBS3 CHRNA4 KCNQ2 SCN3B DUSP8 GNAO1 PIK3R3 LRRC55 ANO8 KIAA0408 EFS NRN1 DNER PSD2 CCDC184 HECW1 BMERB1 NEFM PFDN6
MSANTD3-TMEFF1 CTNND2 NKAIN1 MAB21L3 DCLK2 FAM131B TTBK1 ZNF428 TMEM121B GSTA4 NREP CCNI CACNB3 CNTFR MTCL3 PPFIA2 TMEM178B C14orf132 KIF21B ZIC1 SHC2 KIDINS220 KLHL35 TLCD3B RAB3A
SHD SRCIN1 APBA1 NRXN2 RHBDL3 TFAP2B LEMD1 REEP2 TMEM63C RTF1 SSBP3 NLGN2 ZFHX4 CADPS ONECUT2 MAPK8IP1 BEND5 ADGRL1 KIF21A RPS6KL1 RAB6B SNN ZNF618 SLC8A2 TAFA5
AKAP6 PPP2R5B CDK5R1 PLPPR1 SLC32A1 CSRNP3 ANKS3 FZD3 NAP1L5 KIF1B FUT9 MAGEF1 STOX2 CTB-159G17.3 RAB3C SEZ6L PAFAH1B3 PGM5P2 FNBP1L SCD5 PNMA8A SCN3A CACNA2D1 PCSK1N RP11-1110J8.1
TMEM59L PBX3 APBA2 ANKS1B ANK2 FAXC CACNG7 PPM1L JPH4 LHFPL4 CCSER1 BASP1 GRM2 GABRB3 IGFBPL1 CAMTA1 DLGAP4 SLC4A8 TERF2IP RIMS2 IGLON5 MANEAL TMEM35A ASIC1 GRIK5
CLVS2 KCNB2 ABAT PTPRN2 ST7 MAPK10 MVB12B TTLL7 RP11-283C24.2 MYT1L PGM2L1 TSPAN7 GRIK3 BEX2 B3GAT1 SCG3 BAALC SLITRK1 MCF2L PGAP1 SCAMP5 POU3F3 CNTNAP2 CHD7 GAREM2
